Organism: Caenorhabditis elegans
Source: WormEnrichr library GO Molecular Function 2018
Set type: genes annotated to a Gene Ontology molecular function

Genes (10):
agxt-1, bcat-1, eppl-1, F26H9.5, got-1.2, got-2.1, got-2.2, gta-1, oatr-1, Y44A6D.5

Gene list: transaminase activity (GO:0008483)
